Organism: Mus musculus
Source: miEAA, miRTarBase mature

microRNAs (3):
- mmu-miR-9-5p
- mmu-miR-7b-5p
- mmu-miR-340-5p

microRNA set: Syap1
